GO term: response to fungicide
Species: Mus musculus
Database: Gene Ontology annotations
Description: Any process that results in a change in state or activity of a cell or an organism (in terms of movement, secretion, enzyme production, gene expression, etc.) as a result of a fungicide stimulus. Fungicides are chemicals used to kill fungi.
Identifier: GO:0060992
Parent terms: is a response to toxic substance; is a response to antibiotic
Aspect: biological process
Evidence codes: IEA electronic annotation; ISO sequence orthology

Genes annotated directly (4):
- Hif1a (hypoxia inducible factor 1, alpha subunit): involved in, ISO
- Kdm5b (lysine demethylase 5B): involved in, IEA
- Kdm6b (KDM1 lysine (K)-specific demethylase 6B): involved in, IEA
- Star (steroidogenic acute regulatory protein): involved in, IEA
